TLE1 (Homo sapiens): relations recorded in MSigDB transcription factor motif sets

TLE1 has its expression controlled by CDC5L; FOXA1; FOXF2; FOXO4; HNF4A; LEF1; MEIS1; ONECUT1; PBX1; PCBP1; PDX1; SOX9; TCF3.